Disease: familial febrile seizures 8
Species: Xenopus laevis
Database: Alliance of Genome Resources disease annotations
Description: A familial febrile seizures that has material basis in heterozygous mutation in the GABRG2 gene on chromosome 5q34.
Identifier: DOID:0111298
Synonyms: familial febrile convulsions 8; FEB8; GEFS+3 familial febrile seizures 8
Parent terms: is a familial febrile seizures
Evidence codes: IEA electronic annotation

Associated genes (2):
- gabrg2.S (gamma-aminobutyric acid (GABA) A receptor, gamma 2 S homeolog): implicated via orthology, IEA based on GABRG2 (Hsa)
- gabrg2.L (gamma-aminobutyric acid (GABA) A receptor, gamma 2 L homeolog): implicated via orthology, IEA based on GABRG2 (Hsa)
